# ZNF20 (zinc finger protein 20)

Organism: Homo sapiens
Source: ChEA3 tissue library, cervix
Content: genes co-expressed with the factor in samples of this tissue

Co-expressed genes (300):
DEPDC4, ZNF439, ZNF726, PCDHA9, IPO5P1, WDR17, ZNF677, ZNF829, RSPH3, ZIM3, TBC1D27P, MYL10, DZANK1, GSTT4, XXBAC-BCX105G6.12, C6orf141, OLA1P2, RP13-198D9.4, SYT5, NOS2P3, RPLP0P2, SULT2A1, ZNF487, COL9A1, GUSBP5,
PADI4, RP5-1000K24.2, FAM151B, TMEM108, PRND, ZNF540, CFAP107, GTF2IRD2, ZNF843, CA5A, CTB-134H23.3, TNFSF14, ZNF716, AP006285.1, AP006285.2, SLC36A2, RPS20P22, PTPN7, AMD1P4, ZNF253, AC111200.2, ATP1A4, ZNF567, TRAPPC4, RP11-229P13.2,
ZNF99, USP9Y, TRIM69, DYNC2LI1, KCNG4, CPAMD8, AS3MT, CCDC141, RP11-231P20.6, DTWD2, DOCK8-AS1, RP3-499B10.3, CCDC28A-AS1, STARD10, OTUD6A, PRSS27, FAM221A, TIPE3, MDS2, C2, COX18, PKNOX1, GAPDHP72, SP140L, RP11-1016B18.1,
RP11-648O15.1, MTFMT, AC004953.1, E2F3P2, TMEM266, ARHGAP42P4, RP11-586D19.1, SPN, ITIH5, POLN, DMC1, ZNF432, SLC24A4, RP11-2I17.1, ZSWIM7, CELP, KCNJ6, PCDHGA8, SLC11A1, CLEC3A, PABIR3, RP11-597D13.7, SLC19A3, DLEC1, RP11-58E21.1,
ZBTB8B, DEMA1, RPS6P20, SLC17A7, RP11-74M13.4, ABHD1, LMX1B, TLR7, CFAP299, OPA3, CES4A, KCNA7, ST18, TAF8, SVIP, MITD1, FTLP10, ZNF101, SPACA9, SLC60A1, GTF2IRD2P1, RPS11P6, RP11-302B13.1, CCDC27, AC092933.4,
TSLIG3C, FREM2, WDR93, CRCP, SLC52A1, ZNF250, GNGT1, PDE4C, TBXA2R, LRRC37A5P, SENP2, LRRC57, KCNJ16, CCDC150, ATP6V0D2, PAK3, GP2, ENPP6, SSTR2, BCAS1, CEP112, DAND5, ZNHIT1, SLC30A8, PDE1B,
NLGN4Y, HERC2P8, SLC7A7, CNTNAP2, SYP, SNX29P2, DDX50P1, CCDC24, AGXT, FBXL18, IFT22, NPAP1P2, HERC2P5, BCDIN3D, TBCCD1, GATA3, GABRB3, GAL3ST4, ZNF875, GABPB2, ZNF430, SLC67A2, AC098614.2, RNF223, TMEM130,
SNX22, SHH, AC027612.3, ZNF724, KCNJ5, TCF23, MS4A2, CDC5L, ZDHHC8BP, RP11-457M11.6, ZC3H12D, RP11-390M11.1, IQCN, IGHVII-30-43, INIP, NBEAP1, SKA2P1, PNLIPRP1, GDF5-AS1, CTB-50L17.14, LY6G5C, PSTPIP1, KNG1, CLCN3P1, EXD1,
AL354828.2, SEPTIN14, ZNF554, AC074019.2, CATSPERG, UTP11, PPP1R14BP2, DMGDH, CCL5, ZDHHC24, CYP2B6, RP11-333E13.4, INSL3, PMCHL2, ZNF321P, USHBP1, PANO1, RAB21, FSD1, DCUN1D3, RP11-113I24.1, SMIM22, HNRNPA3P6, NOTO, ZNF669,
SUN3, MYOG, ZNF461, GTPBP10, FER1L4, NWD1, SCARF1, CYCSP35, PPM1K, LRTOMT, LRMDA, SLFN12L, ACP3, AIRIM, BCORP1, AC009967.3, UGT2A1, LIPT1, AP4M1, LAMB4, MTND1P10, SENP7, DNAH9, PNLIPP1, ZFP2,
SLC15A2, C8orf34, SETDB2, AC136289.1, NPM1P27, NIBAN3, OR7E21P, ZNF114, AK7, TSLIG1, SNX18P14, ZIC4, RAC1P4, GPR85, TTLL10, AC126365.1, CH17-125A10.1, MYH4, RP1-140J1.4, SPTSSB, KRTAP5-4, MYH13, KRT18P51, RBMXP2, RP11-262D11.2,
ABCC13, ATP12A, KRT8P24, VSIG1, HNRNPABP1, MCHR2, CCDC60, RP11-417N10.5, AC068044.1, FAM197Y2, AC145141.1, LMOD3, PPIAP13, HNRNPA1P43, ZNF737, GFRAL, PYCARD, CLN8, ZNF264, HAVCR1, SCIMP, LRRC25, CTD-2349B8.1, FAM177A1, SLC39A5
